Relations of Homo sapiens RTN4RL2 in curated interaction databases, through Pathway Commons

RTN4RL2 interacts with ANLN (BioGRID) [PMID 31586073]; CBX1 (IntAct/BioGRID) [PMID 20360068]; CLEC12B (BioGRID) [PMID 33961781]; HDAC6 (BioGRID) [PMID 35676659]; IL20 (BioGRID) [PMID 33961781]; KIF14 (BioGRID) [PMID 31586073]; KIF20A (BioGRID) [PMID 31586073]; KIF23 (BioGRID) [PMID 31586073]; LCN6 (BioGRID) [PMID 33961781]; LGALS3 (IntAct/BioGRID) [PMID 26186194, 28514442, 33961781]; NRROS (IntAct/BioGRID) [PMID 28514442, 33961781]; NUDCD2 (IntAct) [PMID 25036637]; TMEM106A (BioGRID) [PMID 33961781].